Organism: Homo sapiens
Source: Gene Ontology annotations
Aspect: biological process
Evidence codes: ISS sequence or structural similarity

Genes annotated directly (1):
- MIXL1 (Mix paired-like homeobox): involved in, ISS

Further genes annotated to more specific terms (1):
MIR1-1

GO term: positive regulation of mesoderm development
Any process that activates or increases the frequency, rate or extent of mesoderm development.
Identifier: GO:2000382
Parent terms: is a positive regulation of developmental process; is a regulation of mesoderm development
Regulates: positively regulates mesoderm development
Child terms with annotated genes: positive regulation of mesoderm formation (1)
